Organism: Homo sapiens
Source: Harmonizome dataset Klijn et al., Nat. Biotechnol., 2015 Cell Line Gene Expression Profiles
Set type: cell line
Association: gene-cell line associations by differential expression of gene across cell lines
Measurement: gene expression by RNA-seq

High expression (782):
RFTN2, LOC100507346, FOXD2, ZNF827, VIPR1, SRGAP2B, PTCH1, TNFRSF10D, KCNN4, LOC100133039, EXOC2, SH2B3, PRNP, STK17A, TMTC2, MAN1A2, PCDHGA11, HIVEP3, SPRY4, RCAN1, MPZ, FOXD2-AS1, FRMD4A, FRMD8, PDGFA,
ZCCHC24, CD58, LOXL3, MOSMO, POLK, CTTNBP2NL, PHTF1, IFFO1, PCDHGA6, PCDHGB3, SSH1, RHOC, SCUBE3, HTRA2, LOC100506257, PCDHGC3, PCDHGA1, PCDHGB1, ETV3, PCDHGC4, KIAA0232, PCDHGA2, PCDHGC5, AFAP1L1, SASH1,
PCDHGA5, PCDHGA4, STK10, PCDHGB5, F2R, CTHRC1, PCDHGA9, PCDHGA3, DAG1, TRAF1, ARSK, PCDHGA7, IGSF3, PCDHGB6, PCDHGB4, CEP170, AHRR, PCDHGB2, PCDHGA8, IFNGR2, ARHGEF11, PCDHGA10, KHDRBS3, PCDHGA12, ZC3H7A,
TAMALIN, CERT1, PCDHGB7, PLXNB3, CADM4, MICAL3, FRMD5, MAML3, CLDN20, LOC100507131, LOC646778, ROCK2, CYB5R2, SRGAP2, ANGPT2, SLC5A3, SLC20A1, CHD9, VPS41, GULP1, ERCC1, ITGB8, KCNC4, SIPA1L2, SH3PXD2A,
CSPG4, CCDC9B, ITPK1, TUBB2A, GAL3ST4, FANCB, SDC3, LINC00673, SPRED1, BTN2A1, SDCCAG8, CLN8, PFKFB4, CCDC85B, SERPINE2, SNRPB2, ZBED11, PIN4P1, TEKTIP1, QKI, TXK, GALNT11, ERCC6L2, DPY19L1, PMP22,
SLC7A11-AS1, EGFL8, PHLDA3, LOC100506459, ST3GAL4, UBE2R2, LOC100652925, NFATC2, RASSF4, HPS5, KLF9, PPP1R18, MOSPD2, LOXL4, SCRN1, SOCS5, RARB, THEM4, SCFD2, ENDOD1, GPR155, OLFML2A, PPT2-EGFL8, PHLDA2, MEX3C,
GRB10, CSF1, MYH10, ECE1, SLC6A6, CLCC1, SEMA3B, MBD5, HMG20B, GLUD2, TIAM1, SMTN, SKIC3, PKD2, RAB13, SYNE3, CDK2AP1, CALU, SMIM29, ZMYND8, WSB2, UBN1, SYNM, TCAF2, PSMG3-AS1,
ITGA1, TRIB2, EIF2AK4, KBTBD2, AMOTL1, SNX10, SOAT1, STARD13, GNG7, MOK, MYSM1, TNPO1, B4GALT6, MGAT5, TNC, CNIH3, PLAT, NHSL1-AS1, ETV3L, SSR4P1, SLC7A11, AQP1, PITPNM2, PPT2, SPATA13,
FLJ42351, TMPRSS5, KLHL29, TNS3, ERCC6L2-AS1, ASTN2, MFSD12, OSBPL3, TAF13, PCDHB13, NECTIN3, PTPN12, KANK2, ST7L, BMP8B, COTL1, S1PR2, MEGF8, CSDE1, LRRFIP2, ATXN1, RASA3, TMX3, ACVR1, KIRREL1,
RPS6KA2, LAMB1, MAML2, TMEM168, BST1, PAFAH2, ATG7, UGP2, LMF1, RHBDF1, KIAA1549L, FMNL2, FKBP9, SHC4, VANGL1, SVIL, CNP, LYPD1, NOTCH1, TOM1L2, GPR39, PIAS2, RND3, SNED1, DPH6-DT,
LINC00310, FAM86DP, MTPN, LUZP6, PLOD3, MCF2L, AGPAT1, HHEX, BICRA, NGFR, CCDC102B, SNX13, SEC22B, BCAS2, CSRP2, ZNF322, ARHGEF10, LPP-AS2, BACH1, ETV1, BTBD19, VPS13D, CDC42EP4, LINC01521, TANC1,
TTF2, LPCAT2, LINC00987, SEPTIN7, MIR23AHG, WASHC4, PNPLA3, LINC01465, ITGB5, PCDH12, TMEM263, PTGFRN, LRP12, NAV3, CBX3, VGLL4, PRMT2, GRIK1, RASSF8, TMEM50B, TRIM38, INKA2, NRAS, PTAR1, CIRBP-AS1,
EPS8, CREB3L2, ZNF697, SNAI1, GALNT2, KCTD20, ARB2A, MBNL2, DHRS3, CNOT4, C7orf25, CYB561D1, PAQR8, LOC100506674, DBNL, SNORA59A, INTS15, MYO9B, ANGPTL4, LOC728715, TEX22, CD59, SPTBN5, SPARC, LOC100507547,
HUS1, LINC00265, KRCC1, HOOK3, SECISBP2L, LRRK1, ADAMTS7, PLOD1, MEF2A, SHROOM2, MIA-RAB4B, GAD1, MIR4712, SERPINB8, FXYD3, FBXL13, ZNF532, ZCCHC17, NAPEPLD, TSNAX-DISC1, AEBP1, PHETA2, LOC100505991, HIPK1, MTSS1,
FAM120B, MMP15, TFAP2C, EHBP1, FKBP14, TRIM33, SLC43A3, NFIC, WDFY3, ZNF655, DSTYK, TCAF1, SMC5-DT, LEMD2, MTR, COL4A2, IMMP2L, PURB, ANKRD50, HFE, CD22, SLC35B3, DISC1, PAPPA, XPC,
ZNF516, TNFRSF19, BIN3, KLHL7, P3H1, CDK13, GLB1L, HDAC9, MIR3605, CDKL5, ZNF561-AS1, LOC155060, ZSWIM6, HYCC1, CDC42BPA, IGFBP2, FZD1, SPRY2, LOC100133091, SCARF2, LOC100652999, FAM43A, SNORD84, PMEPA1, CDC42EP3,
CKAP2L, GSN, MLLT1, WDFY2, TOR1AIP1, SEC24A, MYLK4, PYGB, RIPK1, TOB2P1, SLC4A3, ATF7IP, NES, DYNC2I1, PHEX, FYN, POLR2J4, MPRIP, ZNF160, DCLRE1B, CUX1, JARID2, BRSK1, MAGED2, ATOH8,
CALD1, RYBP, ZBED8L, CD109, ZDHHC20, LOC401320, RP9, GDAP2, LOC729603, HCG18, FBXO7, FKBP7, ARAP3, FGF7P3, KDELR2, DDR2, LOC100132215, FHDC1, CDK19, STAG3L3, AFAP1, LOC646214, STIM2, RAB8B, RGL1,
RDX, LDLRAD4, CHPF2, AHCYL1, HOXA3, ZNF12, BTBD3, DPY19L3, GDF11, PPP1R12B, HERC2, CDKN1A, AP4B1, TPMT, MGLL, LOC642852, RP9P, ANKIB1, SPRED2, PHF19, ZNF462, LITAF, EMC1, ZMAT3, UGGT1,
PRKAR2B, P2RX6, RAI1, SCN8A, WDR47, KDM3A, ATOSB, PLAUR, CCDC126, BBS12, KCNN3, CFAP58, PAM, TNIK, ATF7, NUDT4, GLI1, COL9A3, SLC12A4, ATOX1, SGCB, ZC3H12C, SLC67A1-AS, RAP1A, DCTN3,
EHD4, LBX2-AS1, SH3D19, GSTM3, ZC3H6, CCNJL, PPFIBP1, NACC2, SIKE1, SH3PXD2B, ELK3, FRMD4B, CD101, MIR2277, DCPS, LOC100507156, LOC100506136, FRMD6, RO60, ZBED8, ATE1OSP, MIR4728, ZKSCAN1, SLC23A2, PEAK1,
PCNX2, NPAS1, POLR1F, CTSK, PPP1R11, PCDHB14, PHC2, UTP20, LAMP2, ADARB1, PODXL, ALCAM, GALT, EFCAB13, BFSP1, PLEKHA4, HTATSF1P2, ZNF106, STARD3NL, TIMP1, ZNF236, ARHGAP35, FAM89A, DDX20, BBS9,
FBXL18, SUMF2, TLN2, EGLN1, GINS4, TMEM167B, SAMTOR, SNX24, HJURP, CYBRD1, SNX8, ANXA5, IKBIP, WLS, VGF, CAPZA1, AAK1, UPP1, CFAP20DC, ESYT2, UTRN, REP15, PARVA, SHOX2, ZNF654,
TNPO3, CCDC146, SMG9, ATP1A1, POLR1HASP, ASAP2, CTBP1-DT, THBS4, SERINC1, FEZ2, GAS2L3, SNX30, TNFRSF10B, GSEC, DNAJC24, ZNF234, COL5A3, INPP5F, NR4A2, TRAPPC14, KIRREL3, FLRT1, IRS2, STXBP3, ZSCAN30,
GASK1B, SNRPGP15, SNRK, C1orf198, C22orf46P, AKT3, TYW1B, CCN2, ARHGAP5, HOXB7, UGGT2, SLC35A5, DUSP4, CCDC71L, SYNC, PTPRJ, SLFN5, SPRED3, CBY3, LMNA, TMEM158, YKT6, NCK2, RSBN1, CUEDC1,
FEZ1, RANBP9, EMP1, IFRD1, PLEKHM3, FAM168A, TRIM4, SHISA4, BIRC2, MPG, RPTOR, SLC26A6, RNF125, NDEL1, SLC25A40, CDKN1C, TPM1, SNRNP48, ERBB2, TFB1M, CDC14B, NAGLU, RNF111, ALG11, ETV5,
PTCHD3P1, LINC00997, CHST14, FAM3C, CDC73, PSRC1, CAPN12, CCNT2-AS1, PIGN, KAT2B, STX1A, BRPF3, SEC24D, MINDY2, LOC554249, AP1S2, GABPB1-AS1, FAM219A, COL5A2, ABCB9, MICALL2, ATP1A1-AS1, FARP2, FRYL, CACNA1C,
CYP2U1, MIR1182, BICD1, PCOLCE-AS1, STRIP1, LOC730098, GPX8, P4HA1, POGLUT3, MDGA1, CEP350, LOC730101, NPHP3, LIF, TNS2, MAP2, CHST12, PCOLCE, ADM, ZBTB41, LOC100507053, BAMBI, MRPL42P5, UBE2D4, ABTB2,
TRAM2, STXBP5L, MYO5A, KATNAL1, ZSCAN25, TPST1, SMIM13, DUSP6, ABL2, SSPN, MAD1L1, ZNF333, KIF13B, DOCK5, AMPD2, RPS27L, LOXL2, TENT5C, MIR671, ALPK1, SLIT2, FOSL1, HPCAL1, UXS1, DIRAS1,
LANCL1, CLIP2, BACE1-AS, NFATC1, AARS2, INMT-MINDY4, WDR26, TMEM121, PTPRS, PTENP1, SLC35B2, KREMEN1, TGFBI, LBX2, TMEM242, RPLP0P2, IGFBP3, RNF216, SSR1, MINDY4, KCTD15, MC1R, RGS2, DRC3, GNG12,
WNK4, COPZ2, LIMCH1, MEGF9, ANKH, HTR2B, ZNRF2P1, GNB5, AHR, ZNF302, PGAP1, MIR590, MEIS3, JAM3, HSPA6, ALG6, NUDT4B, MRPS6, CYTH3, NFATC4, OTUD4, C8orf58, ZKSCAN5, HYAL2, CMTR1,
LOC100286925, NHSL1, TBC1D5, AP4B1-AS1, DNAPTP3, KLF12, LRIF1

Low expression (789):
LAS1L, PPA1, EIF2A, SLC15A4, KDM8, NT5C2, NUTM2A-AS1, LRRC47, RBKS, MRPS16, CPEB3, WRAP73, COMMD2, CHCHD1, PPIF, COX14, SNORD50A, C1orf174, PNP, SUPV3L1, EIF5AL1, PLB1, C9orf43, DDX18, BAG1,
ASIP, THOC3, RPL22, C17orf75, MCRS1, TFAM, TPRG1L, CHCHD2, PRICKLE3, MPZL1, PXMP2, KANSL2, ACTL10, LOC100335030, NFE2, RPGRIP1, LOC100291105, FER1L4, KHDRBS1, INTS11, NSDHL, DDX23, ANAPC15, SLC25A28, NSMCE1,
HDHD3, ZNF48, GHITM, HSPA14, CWF19L1, DPH5, RPL5, NSUN5, ATF1, PPHLN1, TP53INP1, GLUD1, TMBIM6, BORCS7-ASMT, PRDX1, ZNF511, MRPL20, NADK, COMTD1, H3C10, CISD1, LETMD1, TTC16, RPSA2, MYBPC3,
SCARNA17, ECI1, ARF3, SYNGR2, ZC3H8, NR2C1, SLC11A2, LRTOMT, ADK, UCK2, XKR8, POLR3A, TTLL9, SAC3D1, SFXN4, RBM38, TMEM238, CP, GOLGA2P5, GSDMA, NHERF1, NANOS1, LDHD, LOC100506411, SH3GLB2,
AKR1A1, PLEKHJ1, AMER1, MRPS28, MARCHF5, SASS6, CCDC125, RPAP3, SEC61B, CAMK1D, SMU1, PDE6G, NOLC1, KIAA1958, NDUFB6, SNORA2C, RACGAP1, SCRN2, AURKAIP1, BCCIP, SIAH2, HMCES, TXLNG, ZSCAN5B, LOC100506538,
PTBP2, SFR1, CLN3, COX15, SSU72, GFOD3P, FRAT2, SLC71A1, STKLD1, CIMAP2, PUSL1, LOC100289361, PCBD2, ATP5MK, C15orf61, UCHL3, DAZAP2, TTC12, SERP1, ZNF639, GREP1, PSTPIP1, NIPSNAP3B, PDCD2L, MIR3658,
UBE2J2, ZNF823, FAAHP1, ECHS1, PRDX3, GLMN, MCMBP, TAF5, CAPN11, TIMM23, RUSC1, FLJ21408, MIR1227, TSEN54, CD79A, PARL, BTNL9, NOL9, FLVCR1, PCGF6, THAP3, LOC148413, PITX1, RPL3, LRRC20,
ST20-MTHFS, LTA4H, ASMTL-AS1, HNRNPF, CPTP, MAST1, EXOSC1, FRA10AC1, CDK5RAP1, BMS1, BCL2L11, MTHFS, LRSAM1, DDC, SHLD2, TPK1, MIR4707, NDUFAF6, HPS3, MIR3653, SLC44A4, DNAJC9-AS1, RPS24, NOC2L, MTPAP,
TRIM25, A4GALT, VDAC2, C10orf95, AS3MT, RPS6KL1, DNAJC11, VWA5B2, TTC3P1, BORCS7, MELTF, ANXA7, DYRK1B, LOC646999, ZDHHC11B, RER1, BTRC, RPP38, SMCO4, LNX2, LINC01128, EDRF1, GYG1, RBAKDN, YAF2,
TOMM70, ZRANB1, EIF3A, MPC2, DDX50, GTF2B, HAUS4, BUB3, DVL1, GTPBP4, JPT1, RAB42, SNORD125, MIR3614, C1orf54, GLRX3, INVS, MEGF11, ARHGEF16, PANK4, MRPL43, ACBD5, PCBD1, RPL8, NFX1,
MT-TF, REM2, SAMD11, MCM2, C10orf95-AS1, CCT3, NEXN-AS1, CCDC6, ZBTB39, SMPDL3B, H2BC7, SNRPA, CDH26, POLL, JPH3, IPMK, FMR1, MAF1, KLHDC9, DNTTIP2, GXYLT1, VPS35, TOR2A, FBXL15, MIR1291,
NAALADL1, TOPORS, DNAJC21, CNPPD1, SMARCD2, FBL, ZNF33A, ASB8, GGT1, TP73, USP3, SCAF11, SGPL1, MRPL27, CASP6, LINC02901, RBM17, CAMLG, CHST7, RPS6, ABRAXAS2, MAIP1, CFAP53, SLC35A3, PUS7L,
ATP5IF1, USP3-AS1, CEP104, AUH, ATAD3C, HEBP2, KLHL35, AGPS, TMEM106C, GCH1, RCL1, ARMH3, RIPK2, RPS16, PABPC3, SLC25A39, ESRRA, TTC9, NUDT5, DGKE, PPP2R2D, ATP5F1C, AHCY, SGF29, SLC2A12,
MRPL58, NDUFA2, SEPHS1, ABHD17B, RAD51L3-RFFL, CA14, LOC729737, VPS26A, BSX, CCDC85C, HDGF, CES3, ZC3H12B, MRPL11, AAMP, VPS51, DDX21, ABCC1, FAM241B, ST6GALNAC4, NSMCE4A, TUBGCP2, IQCH-AS1, KIF21A, MIR4721,
SNX15, STX17-AS1, CDC123, RPH3AL, PANK1, EIF4EBP2, H4C3, RPS9, RPS21, TRUB1, GFI1, LOC400590, ZHX1-C8orf76, GDI2, MRPL46, TMED5, RPSAP9, IL23A, TZMP1, LPCAT4, LOC643770, ZNF165, TPD52, RRP12, TMCC1,
PARP11, DR1, NCF2, ZFAND4, CCDC88B, AUTS2, SEPTIN4, MEIOB, TIMCC, LOC401010, SULT2B1, ECD, MARVELD2, SELENOP, MAP3K9, USP54, OCIAD2, CAMK2G, HPS6, UPK2, WWOX, CD14, DNAJB12, MRPL38, FLJ32255,
SELENOT, MYLK3, ALG2, CFAP43, RFFL, RBMXL1, RPS14, CAMK2A, MT-TQ, NADK2, SMIM12, CCDC69, UBE2D1, CACUL1, MYO1F, XPNPEP1, APTX, KLHDC4, PLS1, GNRHR2, SLC16A13, EIF2S3, FCGBP, HPRT1, MCU,
LOC81691, PPP2R5A, HSH2D, NPHP4, ZNF483, WDSUB1, MAPK9, NCOA4, MAP3K8, GTPBP6, DNAJC1, ZHX1, SNHG19, GUSBP2, DNAH3, PLAC8, MTRNR2L8, ABI1, HINT3, MRPL10, GKAP1, PDSS1, PTBP3, RBM8A, MERTK,
PABPC1, VWA7, GNB1L, BLOC1S2, TIAL1, TTK, C4orf36, APOM, LCOR, TMC6, IL4R, DPM1, CHAC2, BAIAP3, FLJ37035, PHF13, TOR3A, CD4, CTAGE7P, AGL, LOC284837, TUFM, PDZK1, NSUN6, CTSZ,
SUB1, PPRC1, MPZL3, DNAJC9, MICU1, LPIN3, SIRT1, IDE, SMYD5, ABCG5, PATJ, SNORD21, CHMP4B, PRCC, EZR, DHRS2, ZNF460, ACTR5, INO80C, MASTL, TADA1, GTF2IRD2P1, ZNF581, DPM3, ISOC1,
TRERF1, NME2, ZNF296, PNLDC1, ANAPC16, CCNJ, DCTPP1, FLJ22184, TSTD1, ZBTB48, KDM5C, GJD3, ZNF620, COX5A, RN7SL2, ALDH9A1, COMMD3, HACD2, SFXN2, PWWP2B, SMIM26, SETD9, DIPK1A, TWNK, MTF2,
RIDA, PBX4, NAPSA, PRELID3B, FBXW9, MAP6D1, TTC28-AS1, ACYP1, SLC38A1, ALDH18A1, IER5, SWSAP1, DKC1, INSR, ANP32AP1, VPS72, PRKCI, EIF2B2, ASB13, HNRNPH3, CCDC51, KANK3, CUTC, SAMD10, MAPKAPK3,
PTEN, MPST, AKAP17A, LTB, LHPP, LOC100288798, CD24, CCDC106, ZC3H12A, LARP4B, NPM3, LCK, RTCA, FRS3, MARCHF8, MRPL14, TMEM183A, SS18L2, SLC25A6, ASMTL, TSFM, UBAC1, NKAPP1, ZCRB1, IKZF5,
LARP4, ZNF675, STXBP2, NBPF14, ROCK1P1, H2AC17, IFI30, MSH2, TM9SF3, EPB41L4A, ISG15, NRBF2, UCP2, POTEF, AOX2P, TPRN, DCAF4, POLD1, STARD10, TRMT13, EBP, DLAT, SMC3, ODC1, MIR3615,
PTPN7, MRPS9, RPL18A, RPS3, H2BC15, TPT1, RNR2, MELTF-AS1, LOC100131373, MEGF6, SNORD12C, DUSP16, SMNDC1, RPS5, MRPL12, CNFN, FOXJ3, HSPD1, LSM4, WBP1L, MRPS2, GLOD4, DUSP1, ASCC1, ANXA11,
SOD2, YME1L1, RNF19B, NAA20, NUP210, PM20D2, EIPR1, LAMTOR2, LOC100505771, FMR1-AS1, BAG2, FAM86C1P, ITGAM, YDJC, STK38L, PRELID2, PNKD, PLGRKT, RABGGTB, EXOSC5, MMEL1, DIS3L, SEC24C, DNAI7, RTN4R,
KNDC1, YARS2, DNA2, RUSC1-AS1, FAM53B, LOC642361, METTL2A, RBM12, LOC283038, CAMTA1, AIFM3, RPS20, RUVBL1, ATAD3A, NEK11, MICAL2, SLC25A19, USP33, TNFAIP8L2-SCNM1, CAPG, ARHGAP19, SGK2, CDC7, PLEKHA7, RNFT2,
HIGD2A, MRPS26, PKN2, SLC49A3, PIK3IP1, SYTL1, SEC61A2, RPRD1B, SNORA31, SP6, ACO1, FOXO6, FAU, NFKBIA, LOC730081, CAMSAP3, SLC6A9, SDHA, DENND1C, TMEM254, LIMK2, IPO5P1, GCLM, SNORA41, HMGCS1,
ZNF91, CCDC88C, SCNM1, NDST2, BCDIN3D-AS1, MFHAS1, ELOVL6, TIMM17B, TMOD4, LOC100507599, HMGB3, TSC22D2, CCNY, THUMPD2, BOLA3, FAM161A, SLC4A5, EIF4A3, GOT1, ARHGAP27, SLC39A11, STN1, LOC100293704, SNORD68, ZNF558,
HIGD1A, FBXO27, RPS11, APH1A, PIERCE1, MKNK2, ZNF33B, MT-TP, GNB1, ABITRAM, SETDB1, AP3M1, YJU2, PPP1R36, HELLS, WAPL, ALDH2, BTBD8, DEDD, PCP2, LOC399815, NME1-NME2, DRC2, PDCL3, ARID3B,
RBM39, TLK1, AFG3L2, MT-TI, LILRB3, OPLAH, BCDIN3D, ZC2HC1C, TATDN1, ICMT, PA2G4, SNRPE, FBRSL1, C8orf76, DNPEP, TBC1D12, TOB1, PRDM4, MLLT10, SPIDR, SLC29A3, TRAP1, LRPPRC, NIPSNAP3A, CDV3,
EIF3E, NOL11, C2orf15, CISH, C1orf159, CLNS1A, ZCCHC8, ANKRD31, ATP1A3, NAA50, PPM1G, LOC286367, PET100, TWF1

Gene set: WM-115
